Organism: Homo sapiens
Source: UniBind robust binding sites (part 13 of 14)
Method: ChIP-seq peaks with a well-placed motif match, within 1000 bases of a transcription start site; from most of the collection's experiments

Genes with a site, most supported first, continued:
ENSG00000224195, AC022400.2, ENSG00000213514, RNU6-1266P, LINC00856, ENSG00000278616, ENSG00000280355, ENSG00000279399, ENSG00000279359, NRG3-AS1, ENSG00000233189, RNU1-19P, MMRN2, ENSG00000228055, ENSG00000231569, LIPK, PTCD2P2, IFIT1B, MIR107, ENSG00000213449, RPL11P4, ENSG00000232805, RPS3AP36, OPALIN, ENSG00000236818,
CYP2C23P, PKD2L1, RNU2-43P, ELOVL3, CALHM3, MIR609, RPL7P35, RN7SKP288, ENSG00000288938, LOC103344931, AL158212.5, ENSG00000234393, AC022023.2, ENSG00000230165, PNLIPRP1, VAX1, AL391988.1, ENSG00000271343, RPS8P4, ENSG00000232823, RPS15AP5, AC063960.1, SPADH, ENSG00000270902, RPS27P18,
ENSG00000280561, MIR4484, ENSG00000234016, ENSG00000213170, LOC124900294, LINC02667, AL355537.2, AC016816.1, LINC01164, AL162274.1, LINC02870, NKX6-2, PRAP1, AL161645.1, DUX4L28, ANO9, AC138230.1, AC137894.1, AC131934.1, AC068580.5, ENSG00000230834, ENSG00000230080, AC051649.1, RNU6-878P, ENSG00000276105,
AC109309.1, AC127526.4, CHRNA10, ENSG00000230593, ENSG00000255232, RDXP1, OR52B4, OR51E1, OR51A9P, KRT8P49, OR51T1, OR51G1, OR52Z1, HBB, LOC100418885, ENSG00000236248, OR51J1, OR51I2, UBQLN3, UBQLNL, TRIM22, OR56B3P, LOC644169, OR10A2, NLRP10,
KRT8P41, RN7SKP50, LOC101928008, RNU6ATAC33P, IRAG1, AC023946.1, CSNK2A3, LOC124900312, LINC00958, ENSG00000253072, LINC02751, MIR6073, SNORD14B, RPL29P21, USH1C, AC124301.1, LINC02729, ENSG00000255138, AC090099.1, RNA5SP333, SAA2-SAA4, AC084117.1, ENSG00000256734, ENSG00000256464, MISFA,
MRGPRX8P, MRGPRX6P, DBX1, AC090707.2, SLC17A6, SLC17A6-DT, RPS2P38, ENSG00000255193, LINC02758, AL353699.1, LOC124902847, AC113192.3, ENSG00000255427, AC087277.2, ENSG00000279675, ENSG00000242729, ENSG00000255109, MIR129-2, SEC14L1P1, ALKBH3-AS1, AC087521.3, ACCSL, AC103855.3, ENSG00000255519, ENSG00000255226,
FREY1, ENSG00000255007, ENSG00000244313, AC127035.1, AC090589.3, YPEL5P2, PANK3P1, ENSG00000255001, OR4C1P, ENSG00000213604, OR5M9, OR5AP1P, LINC02735, OR5AO1P, LRRC55, APLNR, SMTNL1, RNU6-899P, OR9Q1, OR10W1, ENSG00000289621, ENSG00000255265, AP001652.1, LOC100422398, OR5AN2P,
OR4D11, OR4D9, RN7SKP192, ENSG00000270929, OOSP4B, AP003559.1, RNU6-1243P, SCGB1D4, AP003064.2, AP001458.1, SNORD28, AP000753.1, LNCROPM, ENSG00000271100, RNU6-45P, AP003774.1, SLC22A12, NRXN2-AS1, MIR192, MIR194-2, ENSG00000270775, SLC22A20P, AP000944.1, ENSG00000290061, SNRPGP19,
ENSG00000279093, KCNK7, MIR4690, RN7SL309P, AP001266.2, CTSW, RNU1-84P, ENSG00000213409, ENSG00000227834, ENSG00000254883, ENPP7P7, MIR3164, AP003555.1, ENSG00000254902, AP001271.1, SHANK2-AS3, ENSG00000254924, ENPP7P8, ENSG00000291247, LOC124902815, TOMT, PHOX2A, ENSG00000276109, AP002761.4, ENSG00000231726,
ENSG00000256681, AP003717.1, ENSG00000280269, ENSG00000255444, MIR4696, RNU6-216P, OR2AT1P, AP001972.2, MIR326, AP003168.2, AP001189.5, ENSG00000254985, ENSG00000255409, AP002812.2, THRSP, ENSG00000255063, ENSG00000255051, LOC100419092, ENSG00000254727, ENSG00000254733, AP003059.2, AP005436.1, AP005436.2, MIR3166, TRIM49D2,
ENSG00000254436, ENSG00000280093, LINC02746, ENSG00000290774, ENSG00000279304, ENSG00000278953, ENSG00000255515, HEPHL1, AP002383.2, LOC100420802, KDM4F, LOC107984377, FGFR3P2, AP003066.1, LOC643381, RN7SKP53, LOC102723838, LOC100421658, ENSG00000254824, MIR4693, CASP1, LINC02719, AP002001.3, ENSG00000289465, AP003973.2,
LOC102723966, ENSG00000235286, RN7SKP273, ENSG00000176343, CRYAB, HSPB2, HSPB2-C11orf52, RNA5SP351, RPS6P16, AP003100.2, ENSG00000288070, AP002840.1, TMPRSS5, HTR3B, NXPE1, NXPE4, ENSG00000239600, APOA1, RN7SL828P, CD3E, AP001267.4, RNU6-1157P, RNU6-376P, ENSG00000254621, FOXR1,
ENSG00000240970, ENSG00000254428, ENSG00000245385, LOC124902771, AP001924.1, AP001924.2, BSX, AP001970.1, OR6M2P, ENSG00000290781, OR8D4, OR10G8, OR8F1P, SLC5A4P1, OR8D1, OR8A1, ENSG00000255027, VSIG10L2, KIRREL3, LOC101929473, AP003121.1, ENSG00000288975, LOC101929538, SENCR, ARHGAP32,
ENSG00000255535, ENSG00000255358, LINC02873, AP003486.1, AP002856.1, NTM-AS3, AP004606.1, LINC02731, AP001775.2, AP001999.2, ENSG00000256948, AC007406.1, LINC00942, ENSG00000256837, ENSG00000255669, ENSG00000280202, LINC02443, AC005840.2, ENSG00000224906, ACRBP, PIANP, DSTNP2, U47924.3, RPL37P20, ENSG00000255977,
NANOG, CLEC4A, POU5F1P3, RPL15P17, MFAP5, AC092490.2, AC006581.2, CLECL1P, CLEC12A, CLEC9A, ENSG00000256803, ENSG00000255958, LINC02617, KLRK1-AS1, SLC25A39P2, LOC100420583, LOC101929053, MGP, RNU6-837P, PIK3C2G, PLCZ1, ENSG00000256844, SLCO1C1, ENSG00000256615, AC008250.1,
ST8SIA1, ENSG00000256371, ENSG00000256774, LINC02955, ENSG00000256353, RPL21P102, RN7SL38P, BRI3P2, AC019209.1, RNA5SP354, ENSG00000256557, ENSG00000274075, LINC02386, ENSG00000258202, LOC100422622, ENSG00000252204, ENSG00000256987, LOC100420186, TUBB8P4, RPL30P13, ENSG00000257680, ENSG00000257687, ENSG00000240759, AC012038.2, LOC400026,
EEF1A1P17, ENSG00000257657, ENSG00000278896, MIR4494, AC004241.2, ENSG00000280054, AC004241.4, RPL37P19, ENSG00000257763, ENSG00000197376, SPMIP11, MIR4701, RNU6-600P, ENSG00000257570, LINC02396, AQP2, ENSG00000257531, AC068987.3, ANKRD33, LOC102724178, RNU6-574P, NR4A1AS, KRT75, KRT72, ENSG00000257125,
KRT4, ENSG00000257389, AC068888.2, SP7, ENSG00000285692, RN7SKP289, ENSG00000250654, FLJ12825, OR10U1P, OR6C1, AC025162.2, ENSG00000259099, RN7SL809P, ENSG00000258679, STAC3, MIR6758, ENSG00000287908, MIR26A2, ENSG00000257668, AC087883.2, OOEPP2, AC078962.1, ENSG00000280181, LINC02231, AC026124.1,
ENSG00000222744, AC078777.1, ENSG00000256708, ENSG00000241825, LYZ, RPS26P45, AC090116.1, AC011601.1, ENSG00000257364, ENSG00000188646, CCNG2P1, GLIPR1, RN7SL734P, ENSG00000198923, AC011611.2, RTN4IP1P1, RNU6-1271P, RPL7P43, MYF6, PPFIA2-AS1, ENSG00000258375, ENSG00000257820, RNU6-148P, AC009522.1, ENSG00000258290,
CCER1, MTCH2P2, ENSG00000257512, RN7SKP263, RN7SL483P, ENSG00000257666, HAL, ENSG00000257878, AC007298.1, RN7SKP11, ENSG00000276398, ENSG00000278802, RNU4-41P, AC063947.1, ENSG00000258033, ENSG00000239413, ENSG00000202249, AC026108.2, ENSG00000279176, RPL17P38, ENSG00000257221, AC007570.1, RN7SKP250, MIR4497, AC084876.1,
RN7SL769P, LINC01404, ENSG00000257658, AC089999.1, ENSG00000288863, SDSL, AC009731.1, ENSG00000287982, AC009387.1, AC079384.2, ENSG00000258018, ENSG00000257883, AC026368.1, LINC02423, LINC02439, SRRM4-AS1, AC002563.1, MIR1178, AC004263.2, ENSG00000123009, ENSG00000256963, RNU6-1004P, IL31, AC026333.3, HCAR3,
ENSG00000286092, AC068790.3, AC068790.6, AC068790.9, ENSG00000279527, AC073593.2, ENSG00000280117, AC122688.5, ENSG00000256494, AC006065.3, LINC02824, ENSG00000256128, ENSG00000256643, ENSG00000279180, ENSG00000279500, ENSG00000256581, AC130404.1, AC117373.2, AC055717.2, ENSG00000279193, AC026336.3, ENSG00000279343, ENSG00000279940, ENSG00000280002, LINC01257,
ENSG00000280217, AC140118.2, AC073578.5, ENSG00000256209, ENSG00000256804, ENSG00000279480, AC148477.2, ENSG00000255703, ENSG00000284679, ENSG00000279730, ENSG00000223625, AL512652.1, PPIAP27, ENSG00000233851, ENSG00000233405, ENSG00000215571, ENSG00000230022, AL512484.1, LOC105370109, LOC105370115, C1QTNF9, ENSG00000233545, ENSG00000231417, PABPC3, ENSG00000289006,
ENSG00000279550, ENSG00000180803, AL353789.1, ENSG00000237001, ENSG00000235115, LINC00365, ENSG00000279149, ENSG00000232489, ENSG00000213411, ALOX5AP, TEX26-AS2, ENSG00000231894, ENSG00000215515, AL138820.1, ENSG00000288767, LINC02343, ENSG00000236354, RNY4P14, LOC124903255, AZU1P1, RN7SKP2, ENSG00000229546, AL512506.1, ENSG00000139656, ENSG00000289852,
ENSG00000280357, SMARCE1P5, ENSG00000229303, ERICH6B, ENSG00000241353, LINC01198, ENSG00000234590, NAP1L4P3, AL157369.1, ENSG00000233456, MIR5693, ENSG00000225510, AL442636.1, ENSG00000232647, ENSG00000223815, ENSG00000277549, PCDH20, ENSG00000276586, LINC00355, RPSAP53, KLHL1, ATXN8OS, ENSG00000226554, RPS10P21, LOC124900345,
LOC124900344, AL159972.1, LINC01069, AL138957.1, LINC00382, AL158064.1, VENTXP2, AL590681.1, ENSG00000233211, ENSG00000215418, KRT18P27, MIR622, LINC00391, ENSG00000226977, AL353581.1, AL359502.1, FTLP8, RN7SKP8, AL161896.1, ENSG00000271437, RN7SL60P, ENSG00000275919, MIR623, ENSG00000234168, AL139035.2,
CLYBL-AS1, ASNSP3, ENSG00000214051, RNU1-24P, SLC10A2, ENSG00000230156, LINC00676, COL4A2-AS2, PARP1P1, ENSG00000215881, ATP11AUN, AL356740.1, AL356740.3, ENSG00000233613, AL442125.1, ENSG00000233695, AL160396.2, BMS1P17, OR4K2, LOC100421751, OR11G2, AL355075.6, SNORA79B, AL355075.3, EDDM3A,
ENSG00000258810, AL133371.1, RNASE3, AL355922.4, RNASE7, AL161668.1, SNORD9, SNORD8, AL161747.2, RPL4P1, ENSG00000289723, ENSG00000258482, TRAV28, TRAV31, TRAV38-2DV8, TRDV2, TRAJ51, TRAJ39, TRAJ38, TRAJ34, TRAJ30, TRAJ24, TRAJ23, TRAJ13, TRAJ12,
TRAJ11, TRAJ6, SLC7A7, ENSG00000289973, MYH6, MYH7, ENSG00000157306, AL136419.3, AL136295.7, ENSG00000258973, ENSG00000257503, BNIP3P1, LINC02281, ENSG00000258038, RNU6-864P, LINC03199, ENSG00000258648, RPL27P1, MIR624, ENSG00000239323, ENSG00000258493, DPRXP3, ENSG00000258680, GLRX5P3, LINC02307,
RRAGAP1, AL121809.2, FANCM, MIR548Y, RNU6-189P, RN7SL452P, ENSG00000258491, AL358334.4, RNU6-1291P, RNA5SP385, LOC102723604, AL133453.1, ENSG00000271075, ENSG00000285774, RNU6ATAC9P, ENSG00000271180, ENSG00000259318, ENSG00000243023, RN7SL598P, ENSG00000258650, ENSG00000258685, ENSG00000258692, ENSG00000258485, ENSG00000288928, AL049871.1,
MIR4706, ENSG00000259078, ENSG00000224861, RDH12, RPL12P7, ENSG00000287913, ENSG00000258957, RNU2-51P, ENSG00000258944, HEATR4, ENSG00000258737, ENSG00000177776, AC005479.2, AC005479.1, AC013451.2, METTL5P1, AF107885.2, ENSG00000242488, LINC01629, ENSG00000258552, AF099810.1, AL049775.3, LINC02328, AL135746.1, AL138478.1,
ENSG00000258752, AL139193.1, LOC100128939, LINC02287, ASB2, SERPINA6, AL390254.1, ENSG00000258793, RPL23AP10, LOC105370650, AL132796.1, AL132796.2, AL162151.3, RNU1-47P, ENSG00000258560, AL157871.6, ENSG00000258666, ENSG00000289278, MIR770, SNORD114-13, MIR494, MIR1193, MIR381, MIR1185-2, MIR487A,
MIR134, MIR382, MIR496, MIR412, MIR369, MIR410, MIR656, AL359682.1, LOC124903387, LINC02314, RN7SL472P, RN7SL546P, ENSG00000259374, ENSG00000259775, SNORA28, HMGB3P26, RPL10AP1, ENSG00000258851, ENSG00000246451, AL049840.6, AL049840.5, AL583722.3, IGHA2, ENSG00000253755, IGHA1,
IGHD1-26, IGHD6-25, IGHD2-8, IGHD6-6, IGHD1-7, IGHD1-1, IGHV6-1, ADAM6, IGHV2-5, ENSG00000282651, AC247036.1, IGHV3-32, ENSG00000253465, IGHVII-44-2, IGHVII-53-1, NBEAP4, ENSG00000278263, AC134981.1, ENSG00000259261, ELMO2P1, ENSG00000274471, LOC102723564, NDN, SNORD116-7, ENSG00000270814,
ENSG00000223628, AC104002.3, AC021979.2, ENSG00000260174, TRPM1, LOC400347, ENSG00000278582, ENSG00000289289, ENSG00000259592, ENSG00000259585, ENSG00000261635, CSNK1A1P1, LINC02345, AC023908.1, AC020658.5, RPLP0P10, AC020658.2, AC013356.4, AC013356.2, RPUSD2, ENSG00000259521, RN7SL497P, AC039056.2, EHD4-AS1, PLA2G4E,
MIR627, VPS39, ENSG00000261002, RN7SL487P, RNU6-353P, LOC100419366, LOC112268162, LOC124900354, ENSG00000259572, ENSG00000259235, AC022087.1, MIR4712, AC084756.1, ENSG00000279665, CYP19A1, MIR4713, AC020891.2, ENSG00000259556, AC090970.1, LOC107983981, HNRNPA3P11, MTND4LP23, MTND3P12, MTCO3P23, AC084781.2,
ENSG00000182625, LDHAL6B, RNU4-80P, RNA5SP396, AC092755.1, RPS10P22, AC107241.1, ENSG00000277413, ENSG00000289547, ENSG00000291297, ENSG00000260375, MIR6085, TLN2-AS2, LOC100287243, AC079328.2, ENSG00000259459, DAPK2-AS1, AC100830.3, AC013553.3, ENSG00000259258, ENSG00000279268, ENSG00000259346, RNU6-19P, ENSG00000259924, ENSG00000283249,
MIR4311, TIPIN, LINC01169, ENSG00000259246, SMAD3-AS1, RNU6-1, CALML4, ENSG00000260602, AC026992.1, U3, ENSG00000289525, AC048383.1, ENSG00000235420, KRT8P9, ENSG00000259781, LOC646665, LOC100420930, ENSG00000261281, ENSG00000259691, MRPS15P1, ISLR2-AS1, LOC124903523, LMAN1L, ENSG00000260152, RPL36AP45,
ENSG00000261779, ENSG00000260104, ENSG00000260357, ENSG00000291229, MIR631, ENSG00000260269, AC105020.5, TMEM266-AS1, AC027243.2, ENSG00000259722, ENSG00000279033, LOC101929457, ENSG00000214646, ENSG00000259413, RPL18P11, ENSG00000261303, ENSG00000273512, ENSG00000238166, ENSG00000279235, RASGRF1-AS1, ENSG00000259208, FDPSP9, ENSG00000279719, ARNT2-AS3, ENSG00000259692,
AC026956.2, ENSG00000278603, GOLGA6L17P, ENSG00000228141, GOLGA6L4, ENSG00000259244, AC048382.1, AC115102.1, AC012291.2, LOC727751, MIR1276, ENSG00000259195, RNU6-231P, ENSG00000259560, ENSG00000260275, ENSG00000259699, AC133637.2, AC013391.2, ENSG00000259615, AC079075.1, MIR5094, ENSG00000259677, RNU7-111P, ENSG00000253954, ENSG00000258527,
AC108457.1, ENSG00000257060, ENSG00000258627, RPL26P5, NOP35P1, LOC105370997, ENSG00000259763, LINC02253, LINC02251, ENSG00000259257, ENSG00000259363, DNM1P46, ENSG00000259430, ENSG00000259579, ENSG00000279588, AC015712.4, ENSG00000272639, ENSG00000259755, RNU6-807P, ENSG00000259236, OR4F6, OR4F13P, ENSG00000290010, ENSG00000206168, ENSG00000286901,
PDIA2, ENSG00000261691, AC009041.3, AL031598.1, TPSD1, AC120498.2, TPSP1, ENSG00000280231, LOC105371046, ENSG00000278987, MAPK8IP3-AS1, RPL3L, SNORA10, MIR4516, AC009065.7, ENSG00000278942, ENSG00000261612, AC020663.2, C16orf89, ENSG00000285567, MIR8065, ENSG00000278975, ENSG00000287340, ENSG00000283584, AC138420.1,
ENSG00000279357, LITAFD, AC087190.3, RPL21P119, LINC01195, AC007221.1, RNA5SP403, RNA5SP404, ENSG00000261647, MTATP6P24, PRM1, ENSG00000262636, APOLTP, AC007216.3, AC007216.2, LOC124900383, AC010333.3, ENSG00000262801, ENSG00000262235, RN7SL274P, PARN, RNU7-125P, MIR1972-1, MIR6511A2, NPIPA6,
AC009152.6, ENSG00000291270, LOC124903658, CCP110, SALL4P3, LOC107984888, ZP2, MIR3680-1, SDR42E2, SLC68A2P, ENSG00000277041, AC099482.2, ENSG00000261723, ENSG00000278912, AC012317.1, SLC5A11, ENSG00000260690, MIR548W, AC009035.1, IL21R-AS1, LOC100128079, TPRKBP2, APOBR, ENSG00000278665, ENSG00000278725,
SULT1A1, ENSG00000289754, NFATC2IP-AS1, MIR4517, AC009093.2, ENSG00000289080, AC009093.6, FIMP1, MIR4518, ENSG00000261680, ENSG00000282034, SNORA30, ENSG00000260899, TMEM265, CTF2P, AC135050.4, AC135050.6, NDUFA3P6, ITGAD, COX6A2, AC026471.5, VN1R65P, ENSG00000259950, ENSG00000291264, ENSG00000259842,
LINC00273, RARRES2P10, AC018558.1, ENSG00000269622, RNA5SP415, RNA5SP414, RNA5SP418, RNA5SP417, RNA5SP416, ENSG00000261782, ENSG00000261239, LINC02192, AC023813.3, C16orf78, ENSG00000262950, AC007861.2, AC027348.1, LOC100130602, ACTG1P16, AC007728.3, AC009166.3, HNRNPA1L3, ENSG00000252569, ENSG00000280392, AC007336.2,
LOC105371279, ENSG00000288725, MT1JP, MIR6863, CETP, ENSG00000279803, RPL23AP91, AC018552.3, MTCH2P3, SPMIP8, LOC107984807, CMTM1, AC010542.5, ENSG00000289353, CMTM2, ENSG00000280214, AC009095.1, ENSG00000289164, ENSG00000289618, RNU6-359P, ENSG00000261864, LOC124900379, AC126773.3, ENSG00000261395, ENSG00000271129,
AC026474.1, TMED6, ENSG00000259900, ENSG00000260371, AC012184.1, ENSG00000279569, ENSG00000262008, CHST4, AC009087.1, ENSG00000279591, LOHAN2, ENSG00000279420, ENSG00000279100, AC009120.2, CLEC18B, LOC107984827, CHST5, ENSG00000259992, RNA5SP430, ENSG00000261313, KRT8P22, ENSG00000261776, WWOX-AS1, ENSG00000280190, AC027279.2,
AC092376.2, AC092130.1, ENSG00000278985, C16orf46-AS1, ENSG00000279021, PPIAP51, ENSG00000279476, ENSG00000260682, MIR8058, LOC101928446, ENSG00000260932, WFDC1, AC025280.1, MIR5093, MIR1910, RPL10AP12, ENSG00000289932, AC092723.3, FOXL1, AC009108.2, AC009154.1, AC106745.1, AC136285.3, AC136285.2, ENSG00000280419,
AC010531.5, AC105429.1, CA5A, AC134312.3, AC134312.4, AC134312.1, ENSG00000289563, AC134312.2, AC138028.6, AC138028.4, AC138028.5, PABPN1L, LINC02138, AC092120.1, ENSG00000262708, TRARG1, ENSG00000262777, ENSG00000262791, ENSG00000262445, RN7SL624P, AC090617.1, ENSG00000278941, AC006435.1, ENSG00000279872, AC005696.2,
MIR1253, hsa-mir-1253, OR1P1, ENSG00000262248, ITGAE, ENSG00000230201, AC004771.2, SCIMP, LOC339166, ENSG00000267047, ENSG00000267532, SLC16A11, ENSG00000262067, ENSG00000279812, SPEM2, AC113189.3, SLC35G6, RPL29P2, ALOX12B, MIR4314, ENSG00000271002, ODF4, AC005695.3, AC087501.3, GLP2R,
MYH2, AC015908.4, ENSG00000244753, AC005410.2, AC005277.2, MIR548H3, AC013248.1, RNU6-799P, TEKT3, ENSG00000279567, TBC1D26, ENSG00000227018, RNA5SP436, FTLP12, SNORD49A, AC093484.4, SNORD65, RNASEH1P2, ENSG00000290980, TNFRSF13B, AC020558.2, SMCR2, MIR33B, MIR6777, KRT16P4,
LGALS9C, AC007952.4, SNORD3D, AC004448.5, ENSG00000265126, AC015726.1, ENSG00000225014, AC004702.1, LINC01563, AC068418.2, ENSG00000264617, RPL34P31, RPS16P8, SYPL1P2, TBC1D3P5, ENSG00000263604, MIR4723, AC002094.2, AC005726.5, AC024267.3, AC024267.5, AC104564.5, RPL21P123, LOC124900394, AC104982.2,
ENSG00000264943, ENSG00000290858, ENSG00000265798, ENSG00000265118, EVI2A, MIR365BHG, MIR4725, MIR365B, SH3GL1P1, ENSG00000264458, ENSG00000265125, ENSG00000263435, LOC105371735, ENSG00000265356, ENSG00000267102, ENSG00000267745, ENSG00000286030, GAS2L2, AC006237.1, ENSG00000275688, CCL15, MIR2909, AC244093.3, ENSG00000275029, MIR4726,
LOC105371762, AC006441.1, AC091178.2, CSF3, GJD3, LOC100421674, KRT26, KRT40, KRTAP1-4, KRTAP2-4, KRTAP4-8, KRTAP4-1, KRTAP9-8, KRTAP9-9, KRT31, LOC100505782, KRT41P, KRT36, KRT9, KRT14, KRT42P, RNA5SP442, ENSG00000289579, ENSG00000280183, HMGB3P27,
ATP5MGP7, AOC2, AOC4P, RNU6-287P, RNU6-470P, SOST, ENSG00000267604, ENSG00000267691, FAM187A, ENSG00000262031, AC002558.3, MYL4, AC018521.7, AC004477.3, RNU6-1152P, AC036222.2, ENSG00000239552, MIR10A, HOXB8, ENSG00000241788, ENSG00000277542, LOC124900395, AC091133.1, GIP, ENSG00000240995,
MIR6165, SRP14P3, TAC4, AC027801.1, ENSG00000249406, MRPL27, EME1, MIR8059, ENSG00000290053, ENSG00000227011, AC007638.1, ENSG00000261882, ENSG00000279606, CCDC182, MPO, MIR4736, ENSG00000290039, ENSG00000266561, RNU1-52P, AC025521.1, RNU6-518P, ENSG00000241462, RN7SL716P, RNU2-58P, MIR301A,
ENSG00000266537, ENSG00000265303, ENSG00000271063, ENSG00000278863, ENSG00000241913, ENSG00000267318, DHX40P1, ENSG00000274378, RPL32P32, ENSG00000267678, LINC01999, ENSG00000266943, RN7SL606P, RPL36AP46, NACA2, LOC100996361, EFCAB3, RNU7-52P, RPS10P26, AC008026.3, AC080038.2, MIR633, LOC105371856, ACE3P, ENSG00000125695,
AC127029.2, ENSG00000265031, ENSG00000270714, ENSG00000266820, RNU7-115P, ENSG00000266155, ENSG00000272346, ENSG00000280299, ENSG00000232457, AC037487.2, LINC02563, APOH, ENSG00000284242, RNA5SP445, AC005544.1, RPL36AP48, AC007448.3, LOC124900398, ENSG00000266858, RN7SL622P, ENSG00000266117, ENSG00000267352, LRRC37A16P, ENSG00000267708, AC005332.2,
AC079210.1, ENSG00000283376, ENSG00000252352, ENSG00000230258, LINC02097, AC007639.1, ENSG00000266501, SDK2-AS1, AC125421.2, ENSG00000236770, CD300LD, TRIM80P, AC022211.3, RNU6-938P, SAP30BP-AS1, ENSG00000228218, ENSG00000267518, ST6GALNAC1, AC005837.4, ENSG00000274051, LINC02080, AC111182.1, LINC01973, TMC8, IL40,
ENSG00000267624, LOC124900399, ENPP7, ENSG00000289689, CARD14, MIR4730, ENSG00000260005, AC110285.4, ENSG00000263731, ENSG00000278964, AC130371.2, ENSG00000274446, AP000915.2, AP001178.3, ENSG00000263551, LOC105371956, ENSG00000286975, ENSG00000235422, MYOM1, AP001025.1, IGLJCOR18, DLGAP1-AS4, ENSG00000264246, MIR3976HG, RNU5F-3P,
AP005202.1, AP005210.2, LOC101927188, SLC25A51P2, LRRC30, LOC124900409, AP005900.1, AP005899.1, ENSG00000266891, ZNF415P1, AP005209.2, AP006219.2, AP006219.3, AP001180.2, AP001120.1, ENSG00000267162, HMGB3P28, ENSG00000267336, ENSG00000267324, FEM1AP2, ENSG00000265015, ENSG00000215512, ANKRD30BP4, ENSG00000266283, CTAGE1,
RPS10P27, ENSG00000266227, PCAT18, AC021382.1, LOC105372042, RNU6-1050P, LOC100287539, AC009831.3, AC015563.1, KLHL14, ENSG00000267583, MIR187, LOC105372066, MIR924, LINC00907, MLECP1, AC091151.1, AC090241.3, LOC124904294, ENSG00000279366, ENSG00000278983, ENSG00000279250, AC044840.1, LINC02837, ENSG00000267591,
CFAP53, ENSG00000267717, RPL21P126, ENSG00000267146, AC012301.2, AC090340.1, AC090236.2, MIR122HG, ENSG00000266946, PLEKHB2P1, RPS3AP49, MC4R, ENSG00000267153, AC090409.2, AC100843.1, RPL17P44, RNU6-142P, AC022726.2, SERPINB5, SERPINB7, CDH7, LINC01910, ENSG00000265698, ENSG00000289131, LINC01922,
AC009704.3, ENSG00000283452, LOC107985177, RNU6-346P, AC134978.1, AC091027.3, AC091027.1, ENSG00000263146, AC068473.2, AC016588.1, ELANE, APC2, AC005256.1, AC012615.2, DOT1L-AS1, MIR1227, RN7SL121P, THOP1, ZNF556, KF456478.1, ENSG00000279599, SMIM44, NMRK2, TMIGD2, MIR4747,
ENSG00000267550, ZNRF4, FUT3, ENSG00000269546, ADGRE1, ENSG00000283679, RPL21P129, ENSG00000269153, RNA5SP463, PRAM1, MYO1F, OR7G1, OR7E24, ZNF177, ENSG00000224689, AC008759.3, COL5A3, AC020931.1, HIKESHIP2, ENSG00000278643, ENSG00000279807, CNN1, ENSG00000267500, AC008543.3, AC008543.4,
RPL28P5, AC010422.7, BEST2, MIR6794, RN7SL619P, RN7SL231P, AC011509.1, OR7A1P, CASP14, OR1I1, ENSG00000268564, LOC100422106, ENSG00000225067, ENSG00000267135, OR10H5, UCA1, ENSG00000291059, CYP4F2, CYP4F11, KLF2-DT, AC008737.1, ENSG00000269095, INSL3, RNA5SP468, NAXEP2,
RNU6-1028P, ZNF826P, ENSG00000269779, ENSG00000289297, VN1R80P, ENSG00000268995, BRI3BPP1, ZNF208, ZNF257, ZNF728, BNIP3P8, BNIP3P40, ENSG00000279882, ERVE-5, AC005394.1, RNA5SP470, ENSG00000267014, LOC124904682, ENSG00000279387, ENSG00000267433, AC008507.2, ENSG00000266910, ENSG00000267692, LINC01837, SNORA68B,
ENSG00000290058, RN7SKP22, ENSG00000267611, ENSG00000267725, AC010485.1, RN7SL150P, RPS4XP21, ENSG00000266953, ENSG00000271049, ENSG00000252230, FAM187B2P, MAG, MIR5196, GPR42, PMIS2, ZBTB32, LIN37, TYROBP, LRFN3, ENSG00000280023, AD001527.1, AC020928.2, AC016590.2, ENSG00000289748, AC093227.1,
RN7SL566P, ENSG00000268153, CLC, LEUTX, VN1R96P, AC008537.4, AC011462.4, ENSG00000255730, ENSG00000269354, GRIK5, ENSG00000288671, CEACAMP10, LYPD3, ENSG00000283525, AC006213.4, ENSG00000267590, CEACAM20, CEACAM19, ENSG00000224916, APOC4, APOC2, CKM, MEIOSIN, ENSG00000268434, IGFL3,
IGFL1P2, AC007193.2, ENSG00000291298, AC011484.1, ENSG00000278797, GNG8, ENSG00000211513, SNORD23, TPRX1, CRX, ENSG00000259108, SULT2A1, BSPH1, ELSPBP1, ENSG00000280353, NUCB1-AS1, ENSG00000283251, ENSG00000268157, MIR4749, AC018766.1, MIR4750, SYT3, KLK4, KLK7, SIGLEC9,
ENSG00000267990, SIGLECL1, AC008750.4, C19orf84, SIGLEC8, SIGLEC12, AC020914.1, SIGLEC14, ENSG00000289102, ERVV-2, ZNF665, ZNF818P, AC092070.3, BIRC8, DPRX, RN7SL317P, MIR517C, MIR521-1, RNU6-751P, HMGN1P32, NLRP12, ENSG00000232220, ENSG00000237017, ENSG00000276758, LILRA5,
AC245884.9, KIR2DL4, KIR3DL1, ENSG00000243494, DNAAF3-AS1, ENSG00000276570, ENSG00000268729, C19orf85, SSC5D, GALP, EDDM13, DUXA, ZSCAN4, AC010326.3, ENSG00000270804, C19orf18, ZSCAN1, ENSG00000270837, ENSG00000269236, RPS15AP36, RNF225, LINC02560, ENSG00000268543, LOC105373352, AC114808.2,
LINC01250, AC019118.1, ENSG00000229550, LINC01824, PIK3CDP1, LOC100130731, ENSG00000232979, AC093904.4, AC080162.1, ENSG00000289033, RN7SL66P, AC092687.2, RNA5SP85, CDK8P1, MIR3681, AC068286.2, LOC105373440, MYCNUT, AC010745.3, AC010745.5, AC104623.1, CYRIA, ENSG00000224604, RNU6-961P, RN7SL140P,
ENSG00000235411, RNA5SP86, PGAM1P6, AC008073.1, AC009228.1, AC013267.2, RN7SL856P, ENSG00000217718, ENSG00000214465, OTOF, TCF23, UCN, GTF3C2-AS1, GCKR, SNORD53, SNORD53B, ENSG00000225943, ENSG00000235997, AL133243.3, ENSG00000235064, LINC03063, AC009229.2, AC009229.1, ENSG00000213594, RN7SL96P,
LINC01913, AC013480.1, RN7SL531P, SLC3A1, ENSG00000274520, ENSG00000225156, ENSG00000233829, RN7SL817P, STPG4, AC073283.2, RBISP5, ENSG00000214602, LOC101927089, ENSG00000225842, CRTC1P1, FTH1P6, LOC105369165, ENSG00000237887, ENSG00000228108, AC012358.1, AC012358.3, MIR216B, RNU1-32P, AC007381.2, MIR4432,
RN7SL361P, ENSG00000271134, RPL26P13, ENSG00000271707, BNIP3P45, DBIL5P2, ENSG00000228305, LOC105374769, LOC105374768, MIR4433B, MIR4433A, ENSG00000289176, LINC02576, AC007403.1, LINC02831, LINC01888, TGFA-IT1, ENSG00000231386, ATP6V1B1, ENSG00000226186, RNU2-39P, ENSG00000280037, ACTG2, RNA5SP97, KRT18P26,
ENSG00000233872, LINC01293, EVA1A-AS, USP21P2, AC012355.1, LINC01815, ENSG00000228225, ENSG00000246575, GNLY, RN7SKP83, SNORD94, ENSG00000233999, AC133644.2, FABP1, ENSG00000288734, IGKV3-20, IGKV1D-43, ENSG00000275490, ACTR3BP2, ENSG00000231331, RN7SL575P, MAL, ENSG00000227120, ENSG00000236431, FER1L5,
MIR3127, FAM178B, AC092636.1, RNA5SP101, TRIM43CP, ENSG00000270748, C2orf92, AC018690.1, NMS, ENSG00000230140, LOC107985789, LOC105373514, AC011593.1, RPL23AP27, ENSG00000213301, GPR45, AC012360.2, ENSG00000235319, LINC02946, ENSG00000235522, ENSG00000230353, CD8B2, AC108868.2, ENSG00000238250, ENSG00000229360,
ENSG00000229457, AC064869.1, SULT1C2, SULT1C4, ENSG00000271284, SH3RF3, MIR4265, ENSG00000230603, RGPD6, ENSG00000231536, ENSG00000216867, AC108463.2, MIR4435-2HG, FBLN7, ENSG00000278962, AC012442.1, NT5DC4, LOC124907871, IL1B, ENSG00000231292, ENSG00000287165, ENSG00000231926, MTCO1P43, LINC01956, AC073257.2,
ENSG00000270798, AC073409.2, AC073409.1, ENSG00000224410, AC023347.1, ENSG00000290113, TEX51, RNU7-182P, NIFKP9, AC068483.1, LINC02572, ENSG00000286957, ENSG00000291116, POTEF, MED15P9, TEKT4P3, GPR148, SMIM39, ENSG00000290594, RN7SKP103, MIR3679, SMC4P1, ENSG00000236440, ENSG00000228134, ARHGAP15,
AC079793.1, ENSG00000279166, AC018678.1, RNU6-692P, ENSG00000224007, ENSG00000226340, ENSG00000224337, ENSG00000226213, TUBAP13, AC096589.1, AC013731.1, OR7E28P, ENSG00000213189, LINC02478, LOC100131736, KCNH7, ENSG00000236107, SCN7A, CTAGE14P, MAP3K20-AS1, RPL5P7, LINC01960, WIPF1-AS1, HOXD12, HOXD4,
PPIAP67, NRAL, ENSG00000223777, MIR3128, ENSG00000229744, ENSG00000279598, ENSG00000287149, RNU7-104P, ENSG00000237964, ENSG00000270289, AC009478.1, SCHLAP1, ENSG00000234663, LOC124907913, ENSG00000234595, ENSG00000223873, KRT8P10, AC064871.2, ENSG00000286152, ENSG00000226410, ENSG00000237877, RN7SKP42, MIR3606, COL5A2, AC067945.4,
NABP1, ENSG00000226242, AC074290.2, AC064834.1, LOC100420572, ENSG00000224442, ANKRD44-AS1, ENSG00000231699, SEPHS1P6, AOX2P, ENSG00000291279, RNU6-312P, AC007272.1, ENSG00000235579, MPP4, ENSG00000223825, SNORD70, RN7SL40P, RPL13AP12, ENSG00000240761, LOC100419679, LOC100287498, KRT18P39, ENSG00000213925, RN7SKP178,
AC007383.3, ENSG00000237580, ENSG00000279220, AC010731.2, RNU6-664P, ENSG00000213082, LOC100533727, AC007038.2, ENSG00000234281, ENSG00000289002, AC012462.2, AC012668.2, ENSG00000237525, ENSG00000236478, RPL31P14, TNP1, TNS1-AS1, ENSG00000291236, RPL19P5, MIR9500, WNT6, FEV, RN7SL764P, SLC23A3, ENSG00000280537

Transcription factor: CTCF (CCCTC-binding factor)
